GO term: ERBB4 signaling pathway
Species: Xenopus tropicalis
Database: Gene Ontology annotations
Description: The series of molecular signals initiated by binding of a ligand to the tyrosine kinase receptor ERBB4 on the surface of a cell, and ending with the regulation of a downstream cellular process, e.g. transcription.
Identifier: GO:0038130
Synonyms: ERBB4 signalling pathway; HER4 signaling pathway; receptor tyrosine-protein kinase erbB-4 signaling pathway
Parent terms: is a ERBB signaling pathway
Aspect: biological process
Evidence codes: IBA biological aspect of ancestor; IEA electronic annotation

Genes annotated directly (2):
- nrg1 (neuregulin 1): involved in, IBA
- nrg3 (neuregulin 3): acts upstream of or within, IEA | involved in, IBA
